developmental and epileptic encephalopathy 116
Rattus norvegicus, Rat Genome Database disease ontology annotations

A developmental and epileptic encephalopathy characterized by severe developmental delay, seizures, and white matter abnormalities but normal plasma and cerebrospinal fluid biochemistry that has material basis in heterozygous mutation in the GLUL gene on chromosome 1q25.3.

Identifier: DOID:0070545
Synonyms: DEE116; GLUTAMINE SYNTHETASE STABILIZATION DISORDER
Parent terms: is a autosomal dominant disease; is a developmental and epileptic encephalopathy; is a amino acid metabolic disorder
Evidence codes: ISO sequence orthology

Genes annotated directly (2):
- Glul (glutamate-ammonia ligase): ISO from OMIM; ISO from ClinVar PMID:25741868
- Aspm (assembly factor for spindle microtubules): ISO from ClinVar PMID:19028728
